Organism: Danio rerio
Source: Gene Ontology annotations
Aspect: biological process
Evidence codes: IGI genetic interaction; IMP mutant phenotype

Genes annotated directly (3):
- otog (otogelin): acts upstream of or within, IGI with ZFIN:ZDB-GENO-150513-1 PMID:25758224
- drc4 (dynein regulatory complex subunit 4): involved in, IMP PMID:19043402
- tecta (tectorin alpha): acts upstream of or within, IGI with ZFIN:ZDB-GENO-150513-1 PMID:25758224

GO term: otolith tethering
The attachment of a developing otolith to the kinocilia of tether cells in the inner ear.
Identifier: GO:0035889
Parent terms: is a multicellular organismal process; part of otolith development
